CISD3
Homo sapiens, miEAA, miRTarBase mature

microRNAs (25):
hsa-miR-1281, hsa-miR-1306-5p, hsa-miR-148b-5p, hsa-miR-1914-5p, hsa-miR-2682-3p, hsa-miR-3074-5p, hsa-miR-4307, hsa-miR-455-3p, hsa-miR-4711-5p, hsa-miR-4727-5p, hsa-miR-5001-3p, hsa-miR-5193, hsa-miR-6499-3p, hsa-miR-6516-5p, hsa-miR-660-3p, hsa-miR-6738-3p, hsa-miR-6781-3p, hsa-miR-6804-3p, hsa-miR-6867-5p, hsa-miR-6874-3p, hsa-miR-6881-3p, hsa-miR-7112-3p, hsa-miR-7152-5p, hsa-miR-877-3p, hsa-miR-891a-3p
